Gene set: Male steroid hormones in cardiomyocyte energy metabolism
Species: Homo sapiens
Database: Harmonizome dataset WikiPathways Pathways 2024
Link: https://www.wikipathways.org/pathways/WP5320.html
Set type: pathway
Association: protein-pathway associations from curated pathways
Measurement: association by literature curation

Genes (13):
AKR1C3, CYP11A1, CYP17A1, CYP19A1, HSD17B14, HSD17B2, HSD17B3, HSD3B1, HSD3B2, SRD5A1, SRD5A2, SULT1A1, UGT1A1
